# p38 MAPK Signaling Pathway(Mus musculus)

Organism: Mus musculus (genes given as human orthologs)
Source: Harmonizome dataset WikiPathways Pathways 2014
Set type: pathway

Genes (32):
- ATF2 (activating transcription factor 2)
- CREB1 (cAMP responsive element binding protein 1)
- DAXX (death domain associated protein)
- DDIT3 (DNA damage inducible transcript 3)
- ELK1 (ETS transcription factor ELK1)
- GRB2 (growth factor receptor bound protein 2)
- HMGN1 (high mobility group nucleosome binding domain 1)
- HRAS (HRas proto-oncogene, GTPase)
- HSPB1 (heat shock protein family B (small) member 1)
- MAP2K4 (mitogen-activated protein kinase kinase 4)
- MAP2K6 (mitogen-activated protein kinase kinase 6)
- MAP3K1 (mitogen-activated protein kinase kinase kinase 1)
- MAP3K5 (mitogen-activated protein kinase kinase kinase 5)
- MAP3K9 (mitogen-activated protein kinase kinase kinase 9)
- MAPK14 (mitogen-activated protein kinase 14)
- MAPKAPK2 (MAPK activated protein kinase 2)
- MAPKAPK5 (MAPK activated protein kinase 5)
- MAX (MYC associated transcriptional regulator X)
- MEF2D (myocyte enhancer factor 2D)
- MKNK1 (MAPK interacting serine/threonine kinase 1)
- MYC (MYC proto-oncogene, bHLH transcription factor)
- PLA2G4A (phospholipase A2 group IVA)
- RAC1 (Rac family small GTPase 1)
- RASGRF1 (Ras protein specific guanine nucleotide releasing factor 1)
- RIPK1 (receptor interacting serine/threonine kinase 1)
- RPS6KA5 (ribosomal protein S6 kinase A5)
- SHC1 (SHC adaptor protein 1)
- STAT1 (signal transducer and activator of transcription 1)
- TGFB2 (transforming growth factor beta 2)
- TGFBR1 (transforming growth factor beta receptor 1)
- TRADD (TNFRSF1A associated via death domain)
- TRAF2 (TNF receptor associated factor 2)

Link: http://www.wikipathways.org/instance/WP350_r70038
